lipoprotein lipase activity
Danio rerio, ZFIN single-gene phenotypes, by affected structure or process

Catalysis of the reaction: triacylglycerol + H2O = diacylglycerol + a carboxylate, where the triacylglycerol is part of a lipoprotein. May also hydrolyze diacylglycerol and phospholipids present in lipoproteins.

Identifier: GO:0004465
Parent terms: is a triacylglycerol lipase activity
Aspect: molecular function

Genes whose perturbation gives this phenotype (1):
- dagla (diacylglycerol lipase, alpha): (disrupted) WT + MO2-dagla ZDB-PUB-160915-7; (disrupted) WT + MO1-dagla ZDB-PUB-160915-7
